# Bartter disease type 4b

Organism: Drosophila melanogaster
Source: Alliance of Genome Resources disease annotations
Evidence codes: IEA electronic annotation

A Bartter disease that has material basis in simultaneous mutation in both the CLCNKA and CLCNKB genes.

Associated genes (1):
- ClC-a (Chloride channel-a): implicated via orthology, IEA based on CLCNKA (Hsa), CLCNKB (Hsa)

Identifier: DOID:0110146
Synonyms: BARTS4B; Bartter Syndrome, Infantile, with Sensorineural Deafness; Bartter Syndrome, Type 4B; Bartter syndrome, type 4b, digenic; BARTTER SYNDROME, TYPE 4B, NEONATAL, WITH SENSORINEURAL DEAFNESS; BARTTER SYNDROME, TYPE 4B, WITH SENSORINEURAL DEAFNESS
Parent terms: is a sensorineural hearing loss; is a Bartter disease
